central nervous system morphogenesis
Danio rerio, ZFIN single-gene phenotypes, by affected structure or process

The process in which the anatomical structure of the central nervous system is generated and organized. The central nervous system is the core nervous system that serves an integrating and coordinating function. In vertebrates it consists of the brain and spinal cord. In those invertebrates with a central nervous system it typically consists of a brain, cerebral ganglia and a nerve cord.

Identifier: GO:0021551
Parent terms: is a anatomical structure morphogenesis; part of central nervous system development
Aspect: biological process

Genes whose perturbation gives this phenotype (2):
- fbxo5 (F-box protein 5): (disrupted) fbxo5<x1/x1> ZDB-PUB-130514-1
- wdr43 (WD repeat domain 43): (decreased process quality) wdr43<tft001/tft001> ZDB-PUB-140410-25
